Organism: Homo sapiens
Source: singleCellBase
Tissue: Lung

Markers, PMID 29988129 (2):
- IGHA1 (immunoglobulin heavy constant alpha 1)
- RP5-887A10.1

Markers, PMID 29988129 (2):
- IGHA1 (immunoglobulin heavy constant alpha 1)
- IGHA2 (immunoglobulin heavy constant alpha 2 (A2m marker))

Markers, PMID 29988129 (6):
IGHD, IGHM, IGLC7, IGLL5, JCHAIN, MZB1

Markers, PMID 29988129 (13):
IGHG3 ALAS2 HBD HBA2 IGLC3 CD79A SNCA SLC25A37 SLC25A39 DCAF12 HBA1 IGKC HBB

Markers, PMID 29988129 (7):
- IGLC3 (immunoglobulin lambda constant 3 (Kern-Oz+ marker))
- IGKC (immunoglobulin kappa constant)
- IGHG3 (immunoglobulin heavy constant gamma 3 (G3m marker))
- CD79A (CD79a molecule)
- HLA-DRs
- CXCR4 (C-X-C motif chemokine receptor 4)
- MS4A1 (membrane spanning 4-domains A1)

Markers, PMID 29988129 (6):
IGKC, IGHA1, IGHG3, CD79A, IGLC3, IGHA2

Markers, PMID 29988129 (10):
- CD79A (CD79a molecule)
- IGHD (immunoglobulin heavy constant delta)
- IGHG3 (immunoglobulin heavy constant gamma 3 (G3m marker))
- IGHM (immunoglobulin heavy constant mu)
- IGKC (immunoglobulin kappa constant)
- IGLC3 (immunoglobulin lambda constant 3 (Kern-Oz+ marker))
- IGLC7 (immunoglobulin lambda constant 7)
- IGLL5 (immunoglobulin lambda like polypeptide 5)
- JCHAIN (joining chain of multimeric IgA and IgM)
- MZB1 (marginal zone B and B1 cell specific protein)

Markers, PMID 29988129 (32):
- CD79A (CD79a molecule)
- CLIC3 (CLIC family member 3)
- CLN8 (CLN8 transmembrane ER and ERGIC protein)
- CXCR3 (C-X-C motif chemokine receptor 3)
- GPR183 (G protein-coupled receptor 183)
- GZMB (granzyme B)
- IGHG3 (immunoglobulin heavy constant gamma 3 (G3m marker))
- IGKC (immunoglobulin kappa constant)
- IGLC3 (immunoglobulin lambda constant 3 (Kern-Oz+ marker))
- IL3RA (interleukin 3 receptor subunit alpha)
- IRF4 (interferon regulatory factor 4)
- IRF7 (interferon regulatory factor 7)
- IRF8 (interferon regulatory factor 8)
- ITM2C (integral membrane protein 2C)
- JAML (junction adhesion molecule like)
- LAMP5 (lysosome associated membrane protein 5)
- LILRA4 (leukocyte immunoglobulin like receptor A4)
- LILRB4 (leukocyte immunoglobulin like receptor B4)
- MAP1A (microtubule associated protein 1A)
- PAXX (PAXX non-homologous end joining factor)
- PLAC8 (placenta associated 8)
- PLD4 (phospholipase D family member 4)
- PPP1R14B (protein phosphatase 1 regulatory inhibitor subunit 14B)
- PTCRA (pre T cell antigen receptor alpha)
- RASD1 (ras related dexamethasone induced 1)
- RSE6
- SCT (secretin)
- SEC61B (SEC61 translocon subunit beta)
- SMPD3 (sphingomyelin phosphodiesterase 3)
- SPIB (Spi-B transcription factor)
- TCL1A (TCL1 family AKT coactivator A)
- UGCG (UDP-glucose ceramide glucosyltransferase)

Markers, PMID 31033233 (33):
TCL1A, DTNB, IGL, BLK, IGHM, SPIB, GLDC, MEF2C, SLC15A2, CD19, SCN3A, TNFRSF17, BACH2, IGKC, FCRL2, IGHG1, CR2, CCR9, IGHA1, HLA-DQA1, OSBPL10, GNG7, CD72, QRSL1, BCL11A,
PNOC, FAM30A, ABCB4, MS4A1, COCH, HLA-DOB, MICAL3, BLNK

Markers, PMID 31221805 (1):
MS4A1

Markers, PMID 31405848 (1):
- MS4A1 (membrane spanning 4-domains A1)

Markers, PMID 31892341 (3):
- CD19 (CD19 molecule)
- CD79A (CD79a molecule)
- MS4A1 (membrane spanning 4-domains A1)

Markers, PMID 32042191 (2):
- CD79A (CD79a molecule)
- MS4A1 (membrane spanning 4-domains A1)

Markers, PMID 32327726 (4):
- CD79A (CD79a molecule)
- IGHG3 (immunoglobulin heavy constant gamma 3 (G3m marker))
- IGKC (immunoglobulin kappa constant)
- TPSB2 (tryptase beta 2)

Markers, PMID 32385277 (16):
AICDA, BCL2A1, BIRC5, CD79A, GZMB, HLA-DRA, IGHA1, IGHA2, IGHG1, IGHG3, IGHM, JCHAIN, LMO2, MKI67, MS4A1, STMN1

Markers, PMID 32398875 (1):
MS4A1

Markers, PMID 29988129 (1):
- IGHG4 (immunoglobulin heavy constant gamma 4 (G4m marker))

Markers, PMID 29988129 (4):
IGHG1, IGHG2, IGHG3, IGHGP

Markers, PMID 32413319 (3):
IGHG1 JCHAIN MZB1

Markers, PMID 32479746 (1):
CD79A

Markers, PMID 32549766 (3):
CD79A, IGLC3, IGHM

Markers, PMID 32580738 (5):
CD22, CD19, MS4A1, CD83, TCL1A

Markers, PMID 32580738 (4):
- CD38 (CD38 molecule)
- IGHG1 (immunoglobulin heavy constant gamma 1 (G1m marker))
- IGHG4 (immunoglobulin heavy constant gamma 4 (G4m marker))
- TNFRSF17 (TNF receptor superfamily member 17)

Markers, PMID 32671793 (3):
MS4A1, CD79A, CD79B

Markers, PMID 33144684 (6):
CD19, CD79A, CD79B, IGHA1, IGHG1, IGHM

Cell type: B cells, Lung
Subtypes: B-CELL 2; B-CELL 5; B-CELL 7; Erythroblasts; Follicular B cells(clusters 1 and 2); MALT B-cells; Plasmacytoid dendritic cells; B lymphocytes; B-CELL 3; B-CELL 6; B cells/antibody-secreting cells; Naive B cells; Plasma B cells
Papers: Phenotype molding of stromal cells in the lung tumor microenvironment | Dissecting intratumoral myeloid cell plasticity by single cell RNA-seq | Proliferating SPP1/MERTK-expressing macrophages in idiopathic pulmonary fibrosis | Single-cell analysis reveals fibroblast heterogeneity and myofibroblasts in systemic sclerosis-associated interstitial lung disease | scRNA-seq assessment of the Human lung, spleen, and esophagus tissue stability after cold preservation
